serine C-palmitoyltransferase complex (GO:0017059)
Homo sapiens, miEAA, GO Annotations indirect mature

microRNAs (181):
hsa-miR-6864-3p, hsa-miR-19b-3p, hsa-miR-4701-5p, hsa-miR-519d-3p, hsa-miR-544a, hsa-miR-6831-5p, hsa-miR-7977, hsa-miR-145-5p, hsa-miR-7847-3p, hsa-miR-6773-3p, hsa-miR-6507-3p, hsa-miR-504-3p, hsa-miR-4781-3p, hsa-miR-181a-5p, hsa-miR-183-3p, hsa-miR-122-5p, hsa-miR-499a-3p, hsa-miR-17-5p, hsa-miR-6832-5p, hsa-miR-642b-3p, hsa-miR-4731-3p, hsa-miR-662, hsa-miR-1250-3p, hsa-miR-7161-3p, hsa-miR-3689d,
hsa-miR-6880-5p, hsa-miR-106a-3p, hsa-miR-4770, hsa-miR-1178-3p, hsa-miR-181d-5p, hsa-miR-8085, hsa-miR-6878-5p, hsa-miR-181b-5p, hsa-miR-499b-3p, hsa-miR-6799-5p, hsa-miR-326, hsa-miR-195-5p, hsa-miR-196a-5p, hsa-miR-106a-5p, hsa-miR-6872-3p, hsa-miR-526b-3p, hsa-miR-6499-3p, hsa-miR-1-3p, hsa-miR-506-5p, hsa-miR-196b-5p, hsa-miR-21-5p, hsa-miR-6788-3p, hsa-miR-887-5p, hsa-miR-6134, hsa-miR-564,
hsa-miR-642a-5p, hsa-miR-6513-3p, hsa-miR-4797-5p, hsa-miR-5590-3p, hsa-miR-5586-3p, hsa-miR-466, hsa-miR-30c-2-3p, hsa-miR-588, hsa-miR-15b-5p, hsa-miR-3189-3p, hsa-miR-1200, hsa-miR-4694-3p, hsa-miR-6509-5p, hsa-miR-4755-3p, hsa-miR-6810-3p, hsa-miR-6131, hsa-miR-20b-5p, hsa-miR-4284, hsa-miR-6821-3p, hsa-miR-6801-5p, hsa-miR-16-5p, hsa-miR-3667-5p, hsa-miR-655-5p, hsa-miR-4452, hsa-miR-6788-5p,
hsa-miR-891a-3p, hsa-miR-215-3p, hsa-miR-340-5p, hsa-miR-6514-5p, hsa-miR-4650-5p, hsa-miR-4469, hsa-miR-4287, hsa-miR-4635, hsa-miR-6807-5p, hsa-miR-3191-5p, hsa-miR-454-3p, hsa-miR-4524a-3p, hsa-miR-3689c, hsa-miR-6876-5p, hsa-miR-5581-3p, hsa-miR-6088, hsa-miR-6867-3p, hsa-miR-8064, hsa-miR-19a-3p, hsa-miR-6801-3p, hsa-miR-8485, hsa-miR-4749-3p, hsa-miR-4537, hsa-miR-383-3p, hsa-miR-8082,
hsa-miR-15a-5p, hsa-miR-330-5p, hsa-miR-4534, hsa-miR-3187-3p, hsa-miR-143-3p, hsa-miR-30b-3p, hsa-miR-4476, hsa-miR-3129-3p, hsa-miR-4672, hsa-miR-6851-5p, hsa-miR-181c-5p, hsa-miR-153-5p, hsa-miR-186-5p, hsa-miR-4435, hsa-miR-4716-5p, hsa-miR-93-5p, hsa-miR-20a-5p, hsa-miR-1273h-5p, hsa-miR-548ao-3p, hsa-miR-4685-3p, hsa-miR-513c-5p, hsa-miR-3927-3p, hsa-miR-210-5p, hsa-miR-8055, hsa-miR-6779-5p,
hsa-miR-514b-5p, hsa-miR-24-3p, hsa-miR-6780a-5p, hsa-miR-1247-3p, hsa-miR-3672, hsa-miR-3663-5p, hsa-miR-6892-3p, hsa-miR-4738-3p, hsa-miR-4262, hsa-miR-548p, hsa-miR-5583-5p, hsa-miR-4643, hsa-miR-6824-3p, hsa-miR-4684-3p, hsa-miR-4494, hsa-miR-377-5p, hsa-miR-3606-5p, hsa-miR-374b-5p, hsa-miR-7113-3p, hsa-miR-5007-5p, hsa-miR-92a-3p, hsa-miR-7-5p, hsa-miR-3941, hsa-miR-331-5p, hsa-miR-6505-5p,
hsa-miR-378a-5p, hsa-miR-6790-3p, hsa-miR-142-5p, hsa-miR-1252-5p, hsa-miR-891b, hsa-miR-3613-3p, hsa-miR-6731-5p, hsa-miR-2276-3p, hsa-miR-518c-5p, hsa-miR-5693, hsa-miR-1228-3p, hsa-miR-3689a-3p, hsa-miR-642a-3p, hsa-miR-6086, hsa-miR-510-3p, hsa-miR-2276-5p, hsa-miR-129-5p, hsa-miR-106b-5p, hsa-miR-4639-5p, hsa-miR-1972, hsa-miR-4772-3p, hsa-miR-30c-1-3p, hsa-miR-580-5p, hsa-miR-330-3p, hsa-miR-6764-3p,
hsa-miR-3689b-3p, hsa-miR-548s, hsa-miR-221-3p, hsa-miR-206, hsa-miR-613, hsa-miR-4801
